Organism: Rattus norvegicus
Source: Alliance of Genome Resources disease annotations
Evidence codes: IEA electronic annotation

Associated genes (1):
- Lins1 (lines homolog 1): implicated via orthology, IEA based on LINS1 (Hsa)

Disease: autosomal recessive intellectual developmental disorder 27
An autosomal recessive intellectual developmental disorder that has material basis in homozygous mutation in the LINS gene (LINS1) on chromosome 15q26.
Identifier: DOID:0081193
Synonyms: INTELLECTUAL DISABILITY, AUTOSOMAL RECESSIVE 27; LINS1-related condition; mental retardation, autosomal recessive 27; MRT27
Parent terms: is a autosomal recessive intellectual developmental disorder
